Gene list: microvascular endothelial cell line
Species: Homo sapiens
Database: Harmonizome dataset TISSUES Text-mining Tissue Protein Expression Evidence Scores
Set type: tissue
Association: protein-tissue associations from automated text-mining of biomedical literature
Measurement: association by text-mining

Genes (336):
ATR, CLDN5, ICAM1, VCAM1, CDH5, SELE, TJP1, OCLN, B3GALNT1, TMEM207, TNF, TOX2, ENKUR, AKT1, ST8SIA2, HAS1, CAV1, NOS3, CCL2, RAC3, MMP9, RAC1, EGFL6, GPR4, IMP3,
TJP2, IL1B, CXCL8, VEGFA, ABCB1, STX1A, PLAT, MMP2, ABCA10, RPSA, PTK2, ITGA4, ESAM, KDR, STX2, SEBOX, VWF, CTTN, NOX4, HSP90B1, SECTM1, VASP, FN1, CD44, ABCA6,
PLEC, CXCL12, NOX1, CCL3, SELP, BDKRB1, FLT1, CXCL10, MARVELD2, ABCC1, ABCA5, DYRK3, NOX3, MRPS7, F11R, PLB1, CCR5, SERPINE1, SLC2A1, AMOTL1, TAT, ABCG2, PRKCA, CTSA, CXCL1,
SRC, HBA1, PLG, AIFM1, CLDN12, HBA2, ABCA8, AGER, CYP2U1, A4GALT, CPM, TIMP2, PIN4, TFRC, RAB35, ARPC2, ALB, JUN, TIMP1, GPS2, APOBEC3A, CD36, IL6, CASP3, NR1I3,
PKIA, ARHGEF2, SLC25A16, HOXD8, CLEC4M, ABCC4, HOXD1, MAP3K10, PAK1, ANGPT2, ETS1, MYLK3, CXCR3, MYL11, TNFAIP8, CD34, CXCL11, TOX, CCL5, MAPKAPK2, MMP1, CCR3, ABCC3, GCH1, B3GALT4,
SLC15A3, SERPINA10, CLPB, PTK2B, PRRX1, ELMO1, EZR, NINJ1, KNG1, TEAD4, APOBEC3B, EGR1, NSL1, FGF16, ALCAM, MBTPS1, PXN, SOD2, HIF1A, DECR1, STAT3, SLC22A4, HABP2, MYL12B, CAT,
RTKN, ANGPT1, BDKRB2, PDE2A, PROS1, EEA1, ITGA9, MYLK, SCARB1, MEIS2, AQP4, FERMT1, SLC15A4, BEND3, SLC29A1, STXBP3, HOXD3, HOXD4, HLX, TOMM40, LAMA4, SLC4A4, PDE4A, NQO1, C1QBP,
EDN1, CNR2, IFNB1, CLDN3, ANXA2, ANGPTL4, ABCA2, CD4, TPM4, CSF2, DLX4, SCARB2, ULBP3, EPHA2, CPD, EFNA3, CXCL16, HOXD10, HLA-E, CTNND1, IRF1, HSP90AA1, CDC42, PINK1, ABCC5,
C1QB, F3, FECH, TLX1, IL1A, NFKBIA, ROBO4, IARS1, JUP, GPR55, THBD, MIR10B, CARD16, MAEA, SLC38A1, SLC37A4, MCL1, CXCL5, ABCA3, ST3GAL1, FABP5, ELL, CNMD, SLC27A1, ARL6IP5,
IDO1, VEGFD, SLC29A2, DHH, OR10T2, ELAVL1, CYBA, HTR2A, CD47, S100A10, TXNL1, CLDN16, PTPRB, MIR210, SLC25A20, KCNN3, PDE3B, CXCL2, IL18, ERVW-1, ABCC6, VAV2, WNT3, MAP3K11, NFKBIB,
ZYX, UGCG, EPHB4, NOX5, BHLHE22, SPTAN1, SELL, SMO, IKBKB, STX3, PROX1, EFNB2, TNS1, BIRC3, IHH, EGLN3, NR1I2, ADM2, ENTPD2, CX3CL1, DICER1, SPHK2, KLF2, STX4, ID1,
GLI1, FADD, NRCAM, SCNN1A, NR3C2, HBEGF, C1R, DUSP6, PROCR, GHRHR, P2RY6, LYVE1, SGPL1, BECN1, C1S, PNPLA2, RARS1, TXNRD1, ARRB2, MAP3K5, PRTN3, DNM1, PPP1R14A, TF, IKBKG,
ARHGEF12, MMP7, PTCH1, ICAM2, CALCRL, TXN, MAPK1, STIM1, PDPN, TWIST1, DHFR, CSN3, ARRB1, CCL11, MSN, TNFAIP3, SLC1A1, MET, IGF1R, AVPR2, ADORA2A, IRF7, SLC7A5, SPHK1, INHA,
ICAM3, CCL22, MTOR, GPC1, BMPR2, SDC2, CXCL13, PDGFB, LDLR, TERT, MDK
